Organism: Homo sapiens
Source: ChEA3 tissue library, breast
Content: genes co-expressed with the factor in samples of this tissue

Co-expressed genes (300):
NDUFB11P1 TCEAL2 TMEM108 KLHL38 DMRT3 RP11-521A24.1 RP11-338O1.3 PIANP NLGN1 RP11-358D17.1 RPL5P32 OGFOD1P1 HOXD13 SERPINE4P RP11-513D4.3 ZC3H10 VN1R68P COL9A1 RPP14 RP11-614F17.1 DTNBP1 GAB1 RP11-231E6.3 HCG9P5 RP11-445P19.2
BATF3 NEPNP BNIP3P27 OR2L9P HES5 GS1-541M1.2 RP11-529A4.7 TMEM132E ARF4P2 IGLV3-2 AC004129.7 IL36A AC005178.1 AC005730.2 KCNH3 CDH15 TYR NCAN RP11-790J24.2 RP11-70K10.2 SLC17A6 SLC24A5 RP11-155N3.4 FXYD6P3 CSDC2
RP13-77O11.11 CTAGE16P RPL12P14 FAM166AP6 RPSAP67 RP11-758M4.3 AC011998.2 RP11-513D4.1 AC073135.8 CICP6 FAM90A16 SLC5A10 ZNF402P SIGLEC31P CTD-2108O9.4 IGKV1OR2-11 IGKV1OR2-9 IGLVV-66 RP1-249C1.1 RP11-81M19.3 UBTFL7 RP11-553E24.1 TRPC6P1 CICP20 CHST13
SEPTIN14P19 OR2J1 CUX2P1 FABP5P6 UGT1A11P AC096582.8 CYCSP23 RP11-751K21.1 RP11-307N16.7 RP1-172N19.1 RP5-1046G13.2 AC062022.1 AC114755.3 INSL3 OR4R2P OR6K5P CTD-2342I9.1 EEF1GP3 OR1E2 RP11-185H22.1 NOL4 NDUFB4P9 AC009238.6 TIMM9P3 SLC20A1P2
ADAD1P2 CICP1 RP11-156F23.2 CTB-23I7.3 RP5-859I17.3 RP6-149D17.1 RP6-166C19.22 RP11-505K1.1 AMHR2 RP1-263J7.2 RP11-402L1.12 MTHFD2P5 AC006390.4 GMCL2 SRGNP1 KCNB2 IMP3P2 IGLVIV-66-1 SF3A3P2 OR4R1P MRPS16P1 PHB1P20 NBPF7P BMP10 RP3-344J20.3
CDC50CP RP11-347C12.3 RP11-222O23.1 RP1-321E8.4 MTND3P2 YWHAQP7 COX7BP1 RP5-905H7.10 B3GALNT1P1 KRTAP19-1 AC018442.1 CR769776.3 RP11-723O4.6 RP4-555N2.4 AP000867.14 MAP2K6 WBP2P1 DLX5 RP11-592H6.3 RP11-510P12.1 PHB1P7 SLC9B1P3 RPL12P31 CTD-2022H16.1 HSH2D
KIF24 RPL35AP32 RP11-674E16.1 ADH5P2 RP11-403I13.10 CH17-13I23.1 PDCL2 ZNF157 SCG5 RP11-794C22.2 CICP27 PRAMEF35P KIN GKN2 TMCC1P1 AC092718.1 ODF4 AP000705.6 IL25 SRPK2P1 LYPLA2P3 PRSS27 OR4D10 CNDP1 DIAPH1
RP11-566K19.12 TSGA13 SLC20A1P3 ZFHX4 ANKK1 CLDN34 OR4T1P AKAP17BP RP11-265D19.8 HOMER2P2 FRG2DP IGSF11 RPL7P49 OR5K4 LYPD6B RP11-766F14.2 KIRREL2 RP11-776A13.2 RP11-293B7.1 IGBP1P4 RP11-313C15.2 RP3-382I10.3 FAM3B AC005741.2 RP11-583F24.7
SSX8P RP11-704M14.2 BCAR1P1 KCNK12 RP11-19J5.1 CTBP2P7 RP11-989E6.13 EN2 XXBAC-B476C20.11 EXD3 RP4-799G3.2 ABCD1P3 ATXN3L LRRC14B OR10Q1 RP13-228J13.9 DCT VDAC1P4 OR7E29P DCDC2B LGR5 RP11-399F4.1 PRPH2 CICP24 RP11-466J24.1
AC103563.2 IGHVII-43-1D PRAMEF30P RP11-325K19.3 RP11-528A4.3 WDR82P2 ST13P16 SLC9B1P4 RPL23AP52 HSPA8P13 BTF3P15 MROH2A RP11-401G5.1 RXRG CLBA1 ZCCHC18 MITF TUBB4A PNMA6B TPTE2P6 AMD1P4 SLC5A4 OR7E99P RP11-23J9.3 CTSLP8
CDRT15P2 AC079395.1 LINC02693 RP11-386I23.1 FOXO1B OOEP MID1 PRAMEF13 CICP16 FABP5P1 HMGN1P15 SGK2 PAPLN VIT FAM74A4 RP11-640N20.6 PNLIPP1 RP11-321E2.7 KCNQ5 RP11-83M16.4 CTD-2060F24.1 OR13Z2P RP11-548K12.8 RANGRF DNLZ
PDE6A RAB28P1 RPL9P5 KIFAP3 TMEM82 NTAN1P3 ART3 RP11-92C4.4 HOXD11 LLPAC-136A2.1 MTCO1P55 CTD-2290C23.2 POLR2B HAUS6 CICP9 OR2W2P HIRIP3 CD163L1 RPL35AP30 UGT2B26P PLP1 COQ3 SNAPC1 MLANA LIPM

Transcription factor: POU3F2 (POU class 3 homeobox 2)
